Organism: Homo sapiens
Source: GeneSigDB
Tissue: Ovarian
Study organism: Human
Platform: Agilent_HumanGenome
Source paper: PMID 17072341, Table21

Genes (35):
ADGB ADGRG6 ADM AKR1C1 AKR1C3 AMIGO2 BAMBI BCAN CFH CFHR1 CHRDL1 DSEL EDNRB FOXG1 FZD8 GPC3 GSG1 IDO1 JAG1 LAMA4 MARCKS MEST MMP10 PBDC1 PCDH7
PPIC PSG11 PSG8 ROBO2 SEMA6A SKAP1 TDO2 TES XIRP2 ZFP42

Signature: Ovarian_Li07_38genes
Table 2. Genes decreased in cisplatin-resistant cells
